Organism: Drosophila melanogaster
Source: FlyEnrichr library GO Biological Process 2018
Set type: genes annotated to a Gene Ontology biological process

Genes (74):
mor, Charon, Usp2, GNBP2, Ide, akirin, GNBP3, p38b, upd1, CG32795, Nxt1, kug, GNBP1, Ubc7, aub, wun, imd, Mt2, E(bx), betaCOP, Dredd, Su(var)2-10, Prosalpha6T, CanA1, Hayan,
EMRE, sima, htl, MED6, CG42359, faf, slif, Kots, Hr78, Hat1, IKKbeta, GstO2, Nsun5, DptA, Rel, puf, PGRP-SC1a, LysE, Tim10, CYLD, Tl, brm, senju, pirk, PGRP-LE,
Sec31, key, Etl1, HBS1, Pp1alpha-96A, PDCD-5, Rala, PGRP-SC2, Crag, sax, PGRP-LC, tefu, DPCoAC, Glyp, Fadd, Prx5, SP2353, unc-45, RluA-2, DMAP1, scny, LanB1, Atg6, CG13994

Gene set: regulation of innate immune response (GO:0045088)
